ZNF184 (zinc finger protein 184)
Homo sapiens, ChEA3 tissue library, lung

Content: genes co-expressed with the factor in samples of this tissue

Co-expressed genes (300):
RP4-633I8.3, TRAJ29, OR7E26P, SPTLC1P5, RPL36P2, RPL23AP73, CTD-2302E22.1, RP11-972L6.2, RP11-316M21.9, RP3-412A9.12, TRAJ39, ACTN4P2, RPL7P53, RP11-173A6.2, RP4-595K12.1, SLC9A3P3, AC096775.2, SMTNL1, RPL23AP30, TRAJ6, RPL23AP59, SERPINA11, RP1-272E8.1, BOLA2P3, CNN2P1,
RPL22P11, RP11-402J7.2, RPL5P10, SEC13P1, GNAI2P1, RP11-27M5.1, PPIAP20, RPL18AP8, AC093106.4, RP11-641C17.2, TRAV6, NACAP2, ZNF700, RPS27AP3, RPL3P8, RP11-487E1.2, TRBV15, HSF2, RPL39P38, KRT18P51, ZBTB8OSP2, RP11-373E16.1, RP11-428J1.2, RPL21P10, RPS15AP40,
RPSAP3, RPL12P33, RP11-810O3.2, RP11-744D14.1, ZCCHC18, TRBV30, CASTOR1, CRIP1P4, TRDJ3, FMO9P, AL022237.3, RPS2P6, COX10, RNPS1P1, CNN2P4, CCDC197, GFI1, AC000089.3, RP11-1099M24.8, RPS10P27, OR6K1P, LYSMD2, TRAV8-6, PPIAP9, S1PR4,
TRAV21, SPMIP3, TRAJ5, RP11-307I14.2, RPS12P23, RP1-228P16.7, AC104651.2, RP11-106M7.4, AC018463.5, RP11-382J24.2, GRID2IP, FTLP17, RPL12P42, RP11-174O3.1, TRBV2, RPL7P61, RP4-612B18.1, TRBV3-1, CCNH, HMCES, RP11-435F17.3, UMAD1, JAKMIP1, TRDJ1, MRPL35P2,
RPL21P71, TP53RK, TRBJ1-6, RP11-25I15.1, UBASH3A, RPL23AP52, NRL, RP1-223H12.5, RPL7P26, AC008280.1, COX20P1, RP1-27O5.3, ATP5F1AP3, RLF, RPS27P15, DNAJA1P2, AP3M2, RP11-83J16.3, C8orf44-SGK3, CTC-550B14.1, WAPL, AC006539.2, RPS27P23, HNRNPCP8, GPR25,
TMEM101, ERICH6, RP11-295P9.2, SYS1, QRICH1, ARMC10P1, IST1, RPL34P1, RPS7P10, RP11-134E15.2, TRAV8-2, RPS7P4, RP6-159A1.2, CTD-2161E19.1, MYNN, RP11-339A7.1, MYL6P3, GAPDHP39, RTEL1P1, RPL34P18, VPS16, ACTG1P3, TRAJ33, RP11-360D2.2, SP4,
EEF1GP5, RP11-440K22.1, AC090804.1, MYL6P5, MAD2L2, THAP12P9, EIF4EP2, KRABD4, TRBJ2-5, LRRC75B, DHRS13, MRPL39, RPL36AP21, RPL23AP58, GDPD4, AL161905.1, DEF6, AC098831.4, VMO1, PPIAP3, ZNF569, RP11-120B7.1, RPSAP61, CH17-39B16.1, RPL5P8,
RP3-507I15.1, AC010468.1, MRPS14, EIF3FP3, PRELID1P1, TRBJ2-2P, RP1-278E11.3, CCDC77, SAP18, RP3-347M6.1, TMEM42, EEF1A1P34, ZNF14, EIF4BP5, ZNF420, ADA, PUM1, SNRPEP2, RP11-401E5.2, TRBV7-3, TRMO, RP11-134K1.2, GCHFR, RP11-291L19.1, INTS12,
NFYA, MAT2B, ATE1OSP, HMGN4, TBCC, CNBP, FAM76B, HNRNPA1P21, CH17-232I21.1, ZBED8L, ZFP69, RPS18P12, RPL34P34, DHRS12, TRBV20-1, TRBC1, AC005517.3, RP11-10G12.1, UBBP2, MIOS, DUS3L, PENK, C8orf76, GIT2, RP11-543B16.1,
RPP25L, BTG1, SELPLG, RPS6P25, TRBJ2-6, ACTR6, RP11-481H12.1, RP11-83M16.3, CPNE1, TRBJ1-5, RP11-793I11.1, R3HCC1L, PITPNC1, TNIP2, SLC25A19, AC008914.1, RP11-372E1.1, PSME2P2, COQ10B, ALG6, RPS2P48, H3C9P, FBXL15, FCMR, TIFA,
PAXX, DCTN3, AC097523.1, HERPUD2, TPI1P3, KCTD9P2, ZGPAT, PSMB10, LTA, RP11-360O19.5, UBE2L6, H3P44, EEF1A1P3, CTC-487M23.8, RPS3AP6, MED4, ANKRD49, AC005480.1, PLPBP, ZNF92, RP11-61L23.2, PPIAP13, ZBTB2, BUB3, SF3B5,
GZMH, MKRN4P, SUPT3H, RP11-572P18.1, EOMES, MKRN2, NCBP2AS2, PQBP1, TRBC2, CTD-2206G10.2, AC004453.8, EXOC2, SH2D2A, CRTAM, ETNPPL, PTPN4, NSMCE3, EEF1A1P1, ZNF800, PTPN7, P2RY10, SDHB, AC009950.1, MAP4K1, CAMK4
